hsa-miR-4787-5p
Homo sapiens, Enrichr library TargetScan microRNA 2017

Set type: predicted targets of a microRNA
Resource: http://www.targetscan.org/

Genes (952):
AACS, AAK1, ABHD2, ABL1, ABLIM3, ACAN, ACTN4, ACVR1B, ADCY9, ADGRG1, ADGRG3, ADGRL1, ADISSP, ADM, AEN, AFF1, AFF2, AGAP2, AGPAT2, AGPAT3, AKAP13, AKNA, ALDH16A1, ALDH6A1, ALPG,
ALX4, ANAPC2, ANK1, ANKFY1, ANKRD13B, ANKRD13C-DT, ANKRD33B, ANKRD45, ANKRD52, ANKS4B, ANO8, AP2B1, APLN, APP, AQP2, ARAF, ARFGAP1, ARHGAP1, ARHGAP35, ARHGDIA, ARHGEF39, ARID1B, ARID2, ARL8A, ARMH3,
ASCL4, ATG13, ATG2A, ATOH8, ATP1A2, ATP1B2, ATP2A1, ATP2A2, ATP2B4, ATP5IF1, ATP6V0E2, ATP6V1C1, ATPAF2, ATRN, ATXN2L, AZIN2, B3GALT6, B3GNT7, BAHCC1, BARHL1, BCL7A, BCO2, BCR, BDKRB2, BEGAIN,
BEND7, BHLHE22, BICRA, BLK, BLOC1S3, BMF, BRD4, BRF1, BRICD5, BTN3A2, BYSL, C10orf105, C10orf95, C14orf180, C15orf40, C17orf107, C1orf21, C1QTNF1, C1QTNF6, C1QTNF8, C2orf72, CABLES1, CACNA1C, CACNA2D4, CACNG8,
CADPS, CALHM1, CALN1, CAMK2A, CAMK2N2, CAMTA2, CANT1, CAPN6, CARD14, CARNS1, CAVIN1, CBARP, CBFA2T2, CBX4, CBX7, CCDC97, CCDC9B, CCM2L, CCNG2, CCNJL, CCNL2, CCNP, CD5, CD84, CDAN1,
CDC25A, CDC42EP1, CDCA4, CDCA5, CDHR5, CDK16, CDK2AP1, CDK5, CDS1, CDS2, CDX1, CELF5, CELSR1, CEMIP2, CHD2, CHERP, CHRD, CHRNA2, CHRNA4, CHRNA7, CHRNB2, CHST11, CHST13, CKLF-CMTM1, CLASP1,
CLDN19, CLDN23, CLDN6, CLIP1, CLUH, CLYBL, CMIP, CMTM1, CNNM4, CNP, CNPY1, CNTNAP2, COL12A1, COL5A1, COL6A2, CORO2B, CPLX1, CPLX3, CPN2, CPNE5, CREB3L2, CRISP1, CRK, CSDC2, CSNK1G2,
CSRNP3, CTDP1, CTIF, CTXN1, CUX1, CXCR5, CYB561D1, CYP2B6, CYP4A11, CYS1, DAAM2, DAGLA, DBNL, DCANP1, DDA1, DESI1, DEUP1, DGAT2, DGKQ, DIO2, DIPK2B, DIRAS1, DIS3, DLGAP2, DMPK,
DMWD, DNAJB12, DNAJB5, DNAJC5, DNM1, DOK3, DOT1L, DPYSL5, DRD4, DTYMK, E2F2, ECE1, ECHDC3, EDARADD, EEF1A2, EEF2K, EFNA2, EFNA5, EFNB1, EIF2AK1, ELAVL3, ELL, ELMOD3, ELP5, EN2,
ENAH, ENGASE, ENO1, ENTPD6, ENTPD7, ENTPD8, EOMES, EPG5, EPHB3, EPOP, EPS8L1, ERBB4, ERC1, ERH, ESPNL, F2R, FADD, FADS2, FAIM2, FAM167B, FAM180A, FAM43A, FAM53B, FAM78A, FAS,
FASN, FASTKD2, FAXDC2, FBLIM1, FBXL18, FBXL22, FFAR4, FGF18, FGFR3, FIGNL2, FIMP1, FJX1, FKBP15, FKBP4, FKBP9, FLNC, FLT1, FLT4, FN3K, FNDC5, FOSB, FOXD1, FOXK1, FOXL1, FOXL2NB,
FOXN4, FOXP4, FYCO1, FYRD1, FZD4, FZD9, FZR1, G6PD, GADD45B, GALNT10, GALNT17, GATAD2A, GATAD2B, GBP5, GET4, GFRA1, GGACT, GIPC1, GJB1, GLG1, GLIS2, GNA13, GNAS, GNG7, GNL3L,
GOLGA7B, GPANK1, GPIHBP1, GPR35, GPR37L1, GPRC5A, GPSM1, GPSM3, GRB10, GREB1, GRIN2A, GRK1, GRK2, GRK3, GUK1, GYS1, GYS2, H2AB1, H2AB3, H2AX, HAAO, HAPLN4, HBA1, HCST, HDAC5,
HEPACAM, HES2, HIC1, HIF1AN, HIPK2, HIRA, HLA-C, HMBOX1, HMOX2, HNF4A, HNRNPUL2, HOMER3, HOOK3, HOXB2, HOXC6, HPS1, HSBP1, HTRA3, HYOU1, ICMT, IER2, IER5L, IFITM5, IFNLR1, IHH,
IL22RA2, IL38, INAVA, INF2, ING5, INPP5B, INPP5E, INPPL1, INSM1, INSYN2A, INTS3, IPO7, IQSEC3, IRF1, IRF5, ISL2, ISM2, ITGB4, ITIH5, ITPK1, ITPR3, JARID2, JMJD6, JUNB, JUND,
KBTBD12, KCNC1, KCNC3, KCNE4, KCNJ10, KCNJ12, KCNJ18, KCNK16, KCNN1, KCP, KCTD2, KDM4B, KDM5C, KIAA0040, KIAA0319L, KIAA1755, KIF1A, KIF21B, KIFC3, KLHDC7B, KLHL24, KLHL26, KLHL3, KLHL42, KLHL6,
KLRD1, KLRG1, KMT2A, KMT5A, KNDC1, KPNA6, KRT19, KRT6A, KRT84, KSR2, KXD1, L3MBTL2, LARP4, LAT, LCN15, LDLR, LETM1, LGI2, LHPP, LHX6, LIMD1, LIMK2, LIMS2, LIN28A, LINC00598,
LINC02897, LINC03040, LINGO1, LMF1, LMTK3, LMX1B, LPIN2, LRATD1, LRCH4, LRP8, LRRC27, LRRC3, LRRC3B, LRRC4B, LTO1, LUZP1, LY6E, LY6H, LY9, LYL1, LYNX1, LZTS1, LZTS2, MACROD1, MAF,
MAP1LC3B, MAP1LC3C, MAP2K7, MAP3K11, MAP4, MAP4K2, MAPK8IP3, MARF1, MARK2, MASP1, MAT1A, MAU2, MAZ, MBD2, MBD6, MBP, MCCC2, MCOLN1, MDGA1, MDM4, MEAK7, MECP2, MED15, MED29, MED9,
MEGF6, MELTF, METTL16, MFAP2, MFAP3L, MGLL, MGRN1, MID1, MIDN, MIR1915HG, MITF, MKI67, MKNK2, MMAB, MMP15, MMP24, MMP28, MOBP, MPZ, MRAS, MRGPRE, MROH6, MSI1, MSX1, MTHFR,
MTR, MTSS2, MTUS2, MXD1, MXD4, MYADM, MYBBP1A, MYBPH, MYH10, MYL2, MYLK2, MYO3A, MYO5A, MYOCD, MYT1, N4BP1, NACC1, NAIF1, NATD1, NAV1, NCAPH2, NCCRP1, NCLN, NCOR2, NCS1,
NDOR1, NDUFA3, NELFA, NEURL1B, NFAM1, NFE2L1, NFIX, NFYA, NGFR, NHERF2, NIPAL3, NKD1, NKPD1, NKX2-5, NLGN2, NLRP2, NMNAT2, NNAT, NODAL, NONO, NOTCH3, NOTCH4, NPAS2, NPDC1, NPLOC4,
NPR1, NPTX2, NPTXR, NRROS, NSMCE3, NSMF, NTSR1, NUB1, NUDT18, NUDT4, NXN, NXNL1, NYNRIN, ODAD3, OGDH, OLFML2A, OLIG2, OLIG3, OPA3, OPHN1, ORMDL2, OSR1, OTUB2, OTUD5, OTULIN,
OVOL1, P2RX4, P2RY8, P4HB, PACS2, PADI2, PAFAH2, PAIP2B, PAK4, PALM, PAX2, PAX8, PBX2, PCGF3, PDCD1, PDE4A, PDE8A, PDIA2, PDK3, PDLIM5, PDPR, PDXK, PER3, PGBD5, PGGHG,
PGM1, PGPEP1, PGR, PHACTR1, PHF2, PHF24, PHF8, PHLDB3, PHOSPHO1, PI4K2A, PIK3CD, PIK3R2, PIMREG, PIP4K2C, PIP5K1C, PITPNM3, PKD1, PKP1, PLA2G2D, PLAC4, PLAGL2, PLAU, PLBD2, PLCB3, PLCXD1,
PLEKHA6, PLEKHM1, PLIN4, PLK4, PLVAP, PLXDC1, PLXNA1, PMVK, PNPLA5, PNPLA6, PNPLA7, PODXL2, POLR2I, POPDC1, POU3F1, PPARA, PPFIA3, PPFIBP2, PPP1R13B, PPP1R15B, PPP1R3B, PPP1R3F, PPP1R3G, PRC1, PRDM12,
PRDM16, PRELP, PRKAR1B, PRKCA, PRMT2, PRR20A, PRR20B, PRR20C, PRR20D, PRR20E, PRR29, PRRC2A, PRRT3, PRSS27, PRSS8, PRXL2B, PSAPL1, PSD4, PTEN, PTP4A2, PTPN14, PTPN18, PTPN7, PTPRF, PTPRO,
PTPRS, PXN, RAB40B, RAB6A, RABGEF1, RAC2, RAD18, RAD9A, RALGAPA2, RALGPS1, RANBP3, RAP1GAP, RARA, RASD1, RASSF2, RAVER1, RAX, RBFOX3, RBM3, RBM33, RBM38, RBM41, RBMS1, RBMS3, RCOR1,
REEP2, RELT, REXO1, REXO1L1P, RFLNB, RFNG, RGS11, RGS12, RGS9BP, RHOB, RHPN1, RIMS3, RIMS4, RNF144A, RNF151, RNF157, RNF222, RNF40, RPH3AL, RPL28, RPL29, RPS6KA2, RPS6KL1, RPTOR, RTEL1,
RTL5, RTN4RL1, RUVBL2, SAPCD2, SBK1, SC5D, SCAMP1, SCARB1, SCN2B, SCNN1A, SCRT2, SDHAF1, SEMA4D, SEMA6B, SEPTIN9, SERPINA1, SERPINE1, SETD7, SEZ6L2, SF3B3, SFTPB, SGSM2, SH2D4A, SH3GL1, SH3PXD2B,
SHANK3, SHISA6, SHISA7, SHMT2, SHOX, SIN3B, SIT1, SIX2, SKI, SLC11A1, SLC12A6, SLC12A7, SLC17A7, SLC22A13, SLC22A20P, SLC22A3, SLC25A10, SLC25A42, SLC25A44, SLC35E2A, SLC35E2B, SLC38A3, SLC39A3, SLC66A2, SLC6A1,
SLC6A13, SLC6A17, SLC7A1, SLC8B1, SLIT1, SLX4, SMARCD1, SMIM12, SNAPC2, SNCB, SNX22, SNX29, SNX30, SOD3, SORBS3, SORT1, SOST, SOX11, SOX5, SOX6, SPECC1L, SPEG, SPEN, SPRED2, SPSB1,
SPTBN2, SPTSSA, SRC, SRGAP2, SRGAP3, SRPK3, SSC4D, SSH3, SSRP1, SSX2IP, ST3GAL2, ST7L, STAC2, STAM2, STK10, STK16, STK32C, STK35, STMN3, STRN4, STUM, STX1A, STXBP1, SUGP2, SURF4,
SYDE1, SYNPO, SYT12, SYT2, SYT5, SYT7, TAFAZZIN, TBC1D16, TBC1D24, TCF7L1, TEX44, TFAP2A, TFAP2B, THAP8, TIAL1, TIMM29, TKFC, TLCD3B, TLE5, TLN2, TM2D2, TM4SF18, TMEM119, TMEM121, TMEM129,
TMEM151B, TMEM229B, TMEM235, TMEM268, TMEM63C, TMEM94, TMSB10, TNFAIP2, TNFRSF11A, TNFRSF13B, TNIP2, TNKS, TNNC1, TNRC6C, TOM1L2, TPCN1, TPGS1, TRAF4, TRARG1, TREML2, TREX1, TRIM73, TRIM74, TRIM8, TRMT5,
TRMT9B, TSPAN3, TSPAN9, TSPYL2, TTC9B, TUB, TUBA3D, TUBB3, TULP4, TUSC1, U2AF2, UAP1L1, UBE2K, UBE2M, UBE2QL1, UBL4A, UBOX5, UBXN6, UCP2, UGT3A1, UNC13A, UNC5B, USE1, USP32, USP37,
USP5, USP6, UTF1, VAT1, VAX1, VGLL4, VLDLR, VPS53, VSIG8, WBP1, WDR1, WIZ, WNT3A, WNT5B, WTIP, WWP2, XPO5, YJU2B, YPEL1, YPEL3, ZBED10P, ZBTB22, ZBTB7A, ZC3H12D, ZDHHC9,
ZFP41, ZFTRAF1, ZKSCAN2, ZMAT5, ZNF212, ZNF213, ZNF280D, ZNF317, ZNF346, ZNF362, ZNF385A, ZNF493, ZNF512B, ZNF524, ZNF564, ZNF576, ZNF580, ZNF609, ZNF618, ZNF652, ZNF687, ZNF707, ZNF747, ZNF862, ZRANB1,
ZSWIM4, ZYX
